Gene list: 3,4-Methylenedioxymethamphetamine
Species: Homo sapiens
Database: Harmonizome dataset DrugBank Drug Targets
Description: A member of the class of benzodioxoles that is 1,3-benzodioxole substituted by a 2-(methylamino)propyl group at position 5. (Chemical Entities of Biological Interest Ontology, CHEBI_1391)
Link: http://www.drugbank.ca/drugs/DB01454
Set type: drug
Association: protein-drug associations by manual literature curation
Measurement: association by literature curation

Genes (7):
- SLC18A2 (solute carrier family 18 member A2)
- SLC6A4 (solute carrier family 6 member 4)
- HTR2A (5-hydroxytryptamine receptor 2A)
- SLC6A2 (solute carrier family 6 member 2)
- HTR2C (5-hydroxytryptamine receptor 2C)
- SLC6A3 (solute carrier family 6 member 3)
- HTR2B (5-hydroxytryptamine receptor 2B)
